Structure: V4R.papp
Species: Caenorhabditis elegans
Database: WormBase anatomy annotations
Description: post-embryonic cell of pedigree V4R.papp
Identifier: WBbt:0007442
Parent terms: is a post-embryonic cell

Genes expressed here (1):
- lin-42 (PAS domain-containing protein;Period protein homolog lin-42): WBPaper00003729
